Organism: Rattus norvegicus
Source: Alliance of Genome Resources disease annotations
Evidence codes: IEA electronic annotation

Associated genes (15):
- Cbs (cystathionine beta synthase): implicated via orthology, IEA based on CBS (Hsa)
- Col6a5 (collagen type VI alpha 5 chain): implicated via orthology, IEA based on COL6A5 (Hsa)
- Dync2i2 (dynein 2 intermediate chain 2): implicated via orthology, IEA based on dync2i2 (Dre)
- Fuz (fuzzy planar cell polarity protein): implicated via orthology, IEA based on FUZ (Hsa)
- Lrp6 (LDL receptor related protein 6): implicated via orthology, IEA based on Lrp6 (Mmu)
- Mthfd1 (methylenetetrahydrofolate dehydrogenase, cyclohydrolase and formyltetrahydrofolate synthetase 1): implicated via orthology, IEA based on MTHFD1 (Hsa)
- Mthfd1l (methylenetetrahydrofolate dehydrogenase (NADP+ dependent) 1-like): implicated via orthology, IEA based on Mthfd1l (Mmu); IEA based on MTHFD1L (Hsa)
- Mthfr (methylenetetrahydrofolate reductase): implicated via orthology, IEA based on Mthfr (Mmu); IEA based on MTHFR (Hsa)
- Mtr (5-methyltetrahydrofolate-homocysteine methyltransferase): implicated via orthology, IEA based on MTR (Hsa)
- Mtrr (5-methyltetrahydrofolate-homocysteine methyltransferase reductase): implicated via orthology, IEA based on MTRR (Hsa)
- Pax3 (paired box 3): implicated via orthology, IEA based on Pax3 (Mmu)
- Rpgrip1l (Rpgrip1-like): implicated via orthology, IEA based on RPGRIP1L (Hsa)
- Tbxt (T-box transcription factor T): implicated via orthology, IEA based on TBXT (Hsa)
- Vangl1 (VANGL planar cell polarity protein 1): implicated via orthology, IEA based on VANGL1 (Hsa), Vang (Dme), Vangl1 (Mmu)
- Vangl2 (VANGL planar cell polarity protein 2): implicated via orthology, IEA based on VANGL2 (Hsa), Vang (Dme), Vangl2 (Mmu)

Further genes annotated to more specific terms (30):
- Actl6a (actin-like 6A)
- Actl6b (actin-like 6B)
- Alx4 (ALX homeobox 4)
- Apex1 (apurinic/apyrimidinic endodeoxyribonuclease 1)
- Cc2d2a (coiled-coil and C2 domain containing 2A)
- Cecr2 (CECR2, histone acetyl-lysine reader)
- Cep290 (centrosomal protein 290)
- Cep55 (centrosomal protein 55)
- Efna5 (ephrin A5)
- Fkbp8 (FKBP prolyl isomerase 8)
- Flvcr2 (FLVCR choline and putative heme transporter 2)
- Gli1 (GLI family zinc finger 1)
- Gli2 (GLI family zinc finger 2)
- Kif14 (kinesin family member 14)
- Lmo4 (LIM domain only 4)
- Mks1 (MKS transition zone complex subunit 1)
- Msx2 (msh homeobox 2)
- Notch3 (notch receptor 3)
- Nuak2 (NUAK family kinase 2)
- Ptch1 (patched 1)
- Rnf2 (ring finger protein 2)
- Runx1 (RUNX family transcription factor 1)
- Slc2a1 (solute carrier family 2 member 1)
- Suz12 (SUZ12 polycomb repressive complex 2 subunit)
- Tmem107 (transmembrane protein 107)
- Tmem216 (transmembrane protein 216)
- Tmem67 (transmembrane protein 67)
- Trim36 (tripartite motif-containing 36)
- Zbtb16 (zinc finger and BTB domain containing 16)
- Zic3 (Zic family zinc finger 3)

Disease: neural tube defect
A physical disorder characterized by incomplete closure of the neural tube.
Identifier: DOID:0080074
Synonyms: Acrania; acranias; craniorachischises; Craniorachischisis; developmental neural tube defects; Diastematomyelia
Parent terms: is a physical disorder; is a Nervous System Malformations
Child terms with annotated genes: parietal foramina (2); myelomeningocele (1); anencephaly (9); spina bifida (20); Encephalocele (10)
